ct134569
Homo sapiens, Enrichr library Enrichr Users Contributed Lists 2020

Set type: gene lists contributed by users
Resource: https://maayanlab.cloud/Enrichr

Genes (76):
- AADACL4 (arylacetamide deacetylase like 4)
- ABHD2 (abhydrolase domain containing 2, acylglycerol lipase)
- ADAMTS16 (ADAM metallopeptidase with thrombospondin type 1 motif 16)
- ADGRV1 (adhesion G protein-coupled receptor V1)
- ALDH1A2 (aldehyde dehydrogenase 1 family member A2)
- ANK3 (ankyrin 3)
- AREL1 (apoptosis resistant E3 ubiquitin protein ligase 1)
- ARID1B (AT-rich interaction domain 1B)
- ATRX (ATRX chromatin remodeler)
- BATF (basic leucine zipper ATF-like transcription factor)
- CCNH (cyclin H)
- CLN5 (CLN5 lysosomal BMP synthase)
- CNOT9 (CCR4-NOT transcription complex subunit 9)
- CNPY1 (canopy FGF signaling regulator 1)
- CYFIP2 (cytoplasmic FMR1 interacting protein 2)
- DDAH1 (dimethylarginine dimethylaminohydrolase 1)
- DMBT1 (deleted in malignant brain tumors 1)
- DPP10 (dipeptidyl peptidase like 10)
- DUSP22 (dual specificity phosphatase 22)
- FOXH1 (forkhead box H1)
- HDAC4 (histone deacetylase 4)
- HNF4G (hepatocyte nuclear factor 4 gamma)
- HOXB3 (homeobox B3)
- HOXC4 (homeobox C4)
- IMPDH1 (inosine monophosphate dehydrogenase 1)
- KCNJ6 (potassium inwardly rectifying channel subfamily J member 6)
- KCTD15 (potassium channel tetramerization domain containing 15)
- LANCL1 (LanC like glutathione S-transferase 1)
- LBX1 (ladybird homeobox 1)
- LMO3 (LIM domain only 3)
- LRRC8C (leucine rich repeat containing 8 VRAC subunit C)
- LRRC8D (leucine rich repeat containing 8 VRAC subunit D)
- LRRK1 (leucine rich repeat kinase 1)
- LSM14A (LSM14A mRNA processing body assembly factor)
- LTBP2 (latent transforming growth factor beta binding protein 2)
- MAL2 (mal, T cell differentiation protein 2)
- MAPK8IP2 (mitogen-activated protein kinase 8 interacting protein 2)
- MC2R (melanocortin 2 receptor)
- MC5R (melanocortin 5 receptor)
- MCF2L (MCF.2 cell line derived transforming sequence like)
- MOG (myelin oligodendrocyte glycoprotein)
- MTUS2 (microtubule associated scaffold protein 2)
- MYT1L (myelin transcription factor 1 like)
- NAA30 (N-alpha-acetyltransferase 30, NatC catalytic subunit)
- NAA38 (N-alpha-acetyltransferase 38, NatC auxiliary subunit)
- NAALAD2 (N-acetylated alpha-linked acidic dipeptidase 2)
- NBEA (neurobeachin)
- NFKBIE (NFKB inhibitor epsilon)
- OR9G1 (olfactory receptor family 9 subfamily G member 1)
- PCDHB13 (protocadherin beta 13)
- PCDHB8 (protocadherin beta 8)
- PCDHGB4 (protocadherin gamma subfamily B, 4)
- PRKCH (protein kinase C eta)
- PROM1 (prominin 1)
- PRRT4 (proline rich transmembrane protein 4)
- ROR2 (ROR family WNT receptor 2)
- RORC (RAR related orphan receptor C)
- RPS6KA2 (ribosomal protein S6 kinase A2)
- SEZ6 (seizure related 6 homolog)
- SLC25A13 (solute carrier family 25 member 13)
- SLC25A21 (solute carrier family 25 member 21)
- SLC46A3 (solute carrier family 46 member 3)
- SMAD3 (SMAD family member 3)
- SMOC1 (SPARC related modular calcium binding 1)
- SORCS2 (sortilin related VPS10 domain containing receptor 2)
- SPATS2L (spermatogenesis associated serine rich 2 like)
- SSB (small RNA binding exonuclease protection factor La)
- TBCD (tubulin folding cofactor D)
- TMEM161B (transmembrane protein 161B)
- TNK2 (tyrosine kinase non receptor 2)
- TRPC4AP (transient receptor potential cation channel subfamily C member 4 associated protein)
- WDR59 (WD repeat domain 59)
- XPO7 (exportin 7)
- ZFHX4 (zinc finger homeobox 4)
- ZNRF1 (zinc and ring finger 1)
- ZNRF3 (zinc and ring finger 3)
